oxaloacetate tautomerase activity
Macaca mulatta, Gene Ontology annotations

Catalysis of the reaction: oxaloacetate = enol-oxaloacetate.

Identifier: GO:0050163
Parent terms: is a intramolecular oxidoreductase activity, interconverting keto- and enol-groups
Aspect: molecular function
Evidence codes: IEA electronic annotation

Genes annotated directly (2):
- LOC704637 (oxaloacetate tautomerase FAHD2A, mitochondrial): enables, IEA
- FAHD1 (fumarylacetoacetate hydrolase domain containing 1): enables, IEA
